Organism: Homo sapiens
Source: ChEA3 tissue library, brain
Content: genes co-expressed with the factor in samples of this tissue

Co-expressed genes (300):
RAD17P2, YTHDF1P1, RP11-642E20.3, AC021106.1, AC092159.1, CRIPTOP6, OR4F17, RIMKLB, MTND4P5, NEPNP, HGD, ZNF875, OGFOD1P1, CTC-527H23.1, ANGPTL5, CAPS2, SRSF3, MTCO2P30, GABPB2, RP11-1008M1.1, OR2AI1P, CTD-3057O21.1, TSSK1A, LDHAL6CP, ALPK1,
PTPN20CP, C3orf70, C6orf62, PRYP2, CREB5, MTCO1P30, KIR2DS2, RP11-153M7.3, RP11-312J18.7, MYOM3, HTN3, ZNF614, ELMOD2, RDH16, CSNK1A1, AEBP2, TPH2, BTN3A1, ESF1, SLC22A25, RP11-113D6.10, RP11-453N18.1, SEPTIN14P2, ATP5MFP6, OR3A1,
POTEC, TIGD1, HTN1, PPP1CB, POGLUT1, TECRL, RP11-614F17.1, MTCO1P31, TET1P1, APOL4, RP11-159H10.4, RP11-298A10.2, TRAPPC3L, WEE1, DYNAP, TFPI, ANKRD10, GADL1, RP1-76C18.1, NXNL2, SUGT1, RP11-749H20.3, OLA1P3, EFCAB3, RP11-484L7.2,
TMEM236, KNL1, AKR1B15, RLIMP2, SLC5A1, CTD-2230M5.3, SRGAP2, RBMXL1, ZNF619, SH2D6, GPHB5, ARHGAP15, RP11-173A8.2, ZGRF1, SHC4, DPH6, CA5B, KCNE1, CFAP69, LCLAT1, GALR1, CPN2, PRKD1, ZNF224, CCDC82,
ZNF292, TCF23, VNN3P, SRSF6, RP11-403F21.4, ZNF33B, PRRG4, SLFN12L, PPIP5K2, ERO1A, ETNK1, PTEN, SPATA6L, STXBP4, MOB1A, AKAP14, DEFB109A, RP4-635E18.9, RP11-613F22.7, DUX4L35, TMEM182, ANKHD1, DELEC1, S100PBP, SNRPGP10,
NBPF19, TMEM33, IGFL4, C4BPB, REDIC1, ABCC9, IQCF3, TMF1P1, ASCC1, AL354822.1, OR7A5, WHAMMP3, PBLD, RP11-486M3.3, ATP10B, SLC35F1, KCNE4, EIF4E, AMN1, KYNU, CRACR2A, UGGT2, MTND1P21, RNF139, NFIA,
ARID4A, DPYSL2, KLF8, BNIP2, USP32P2, CCDC122, AC156455.2, IGDCC4, STMN1, ACSM2B, PARP15, FOXG1, WFDC1, LDHBP3, NCKAP1L, SLC30A2, RP11-526A4.1, TRPM7, ZNF638, SLC14A2, USPL1, ENKUR, AL023806.1, PAFAH1B2, PON2,
ZNF781, RBPJ, RP11-568K15.1, TMEM168, USP3, VWA8, MAML3, SUCLG2P4, CTCFL, ZNF568, USP9Y, XAF1, MTCO1P8, ALG10B, MIER1, AC008072.1, B3GALT1, ARF6, LINC02898, SEPTIN7, ACSM2A, AICDA, AL365273.1, NAA11, AC104304.4,
SLC22A16, ZFP28, MIPOL1, USP37, CTD-2554C21.2, GOLGA2P11, ZFAND6, ORC4, CLN5, TMC2, POU5F2, PHF3, MCTP2, MRPL50, VPS13B, DNM1P51, ZNF254, ZNF420, EPM2AIP1, FRK, PUS7L, CNOT2, WTAP, RP11-1180F24.1, CLDN17,
HPSE, NPAP1, CSPG4P12, CTC-281F24.3, PTPRZ1, ABCC13, SAR1B, JAKMIP2, KANSL1, ANKRD44, RP11-231N9.1, RP11-515E23.1, NDUFV2P1, HMGA2, BMPR1A, IYD, HSD17B7, SCART1, KLRD1, SULT1C5P, CAPZA2, UBLCP1, ZNF286A, CYSLTR1, TMEM212,
ZNF827, HSD17B2, ADH4, QRICH1, ZNF33A, ZNF624, NOS1, HELB, BZW1, ASAH2B, PTPN7, CCDC125, USP40, TNFRSF9, PIBF1, SNX13, ZNF12, FAM171B, MYPN, POTEH, TCAF2, SKIC3, FMO5, STXBP3, OPHN1,
OR7D2, PCDHGA8, ZNF135, MARCKS, INTU, CCDC169, MRPS31P2, EYS, ZC3H11D, TDRD12, KAT6B, AP002962.1, CHD9, SMARCAD1, LRRTM4, ANKRD20A19P, ARID1B, BAG4, NUDT3, FBXL20, PEX2, CALM2, BRD8, EIF1P6, PNPLA8

Transcription factor: ZNF596 (zinc finger protein 596)
